Macrophage, Blood vessel, Colorectal Cancer
Homo sapiens, CellMarker 2.0

Cell Ontology: CL:0000235
Papers: VEGFR4 + Metastasis-Associated Macrophages Contribute to Metastatic Angiogenesis and Influence Colorectal Cancer Patient Outcome. Clinical cancer research : an official journal of the American Association for 2019 (PMID 31239322)
Tissue: Blood vessel
Condition: Colorectal Cancer

Marker genes (3):
- CD68 (CD68 molecule): review (PMID 31239322)
- F4: review (PMID 31239322)
- F80: review (PMID 31239322)
